# miR-15-5p/16-5p/195-5p/424-5p/497-5p (seed AGCAGCA)

Organism: Homo sapiens
Source: TargetScanHuman 8.0
Method: default predictions from seed matches in 3' UTRs; a lower score predicts stronger repression

Members: hsa-miR-15a-5p UAGCAGCACAUAAUGGUUUGUG; hsa-miR-15b-5p UAGCAGCACAUCAUGGUUUACA; hsa-miR-16-5p UAGCAGCACGUAAAUAUUGGCG; hsa-miR-195-5p UAGCAGCACAGAAAUAUUGGC; hsa-miR-424-5p CAGCAGCAAUUCAUGUUUUGAA; hsa-miR-497-5p CAGCAGCACACUGUGGUUUGU; hsa-miR-6838-5p AAGCAGCAGUGGCAAGACUCCU

Cumulative weighted context++ score -0.4 or lower (287):
GABBR1, RAB40AL, ATG9A, GSTCD, SEMA6D, RNF138, MOB4, CDCA4, TENM2, CD28, TFRC, SYT4, SCN8A, ATXN2, MYLK, ATXN7L3, WIPI2, SLC7A2, MAP7, SUSD6, CCNT2, EMC4, CAPZA2, CARM1, PLAG1,
SLIT2, MED26, RSPO3, CCND3, ANXA11, RAB9A, VPS4A, ZBTB46, GSKIP, ZMYM2, SYDE2, TPD52L3, SLC9A8, TRANK1, ANO3, SMPD1, CHAC1, SLC9A6, AXIN2, CIDEB, LARGE2, RBM6, MYB, PLEKHA5, BTLA,
CA8, SRPRA, PEX13, PTPRR, FGF2, BDNF, KCNJ2, DCP1A, PAPPA, TMEM74B, TGIF2, PTPN4, PLRG1, RFX3, DYNLL2, TACC1, PCDHA3, PTPN3, DENND6A, DOLPP1, RUNX1T1, FAM91A1, SPAG7, VEGFA, ZNF622,
ARMC12, KIF1B, CPEB2, BPIFA1, HTR4, RAB30, RASSF8, DESI1, SH3GL2, SETD3, USP3, ACVR2B, ZMAT3, TLCD3B, SEPTIN2, KIF5A, PCMT1, UBE4B, SPRED1, CPEB3, IPPK, SGK1, CCNE1, AC068987.1, RNF125,
UBE2Q1, MTMR11, HSPE1-MOB4, GALNT7, RYBP, TOGARAM1, PLSCR4, SNCG, CDC42SE2, TMEM161B, RPL14, ZBTB34, KIF21A, TFAP2D, BTG2, ALOX12, SPRYD3, USP25, PAFAH1B1, KIAA1328, PPM1D, PCDHAC2, PPM1E, CRKL, LUZP1,
CDC37L1, ARL2, POLR3F, ZNF609, ZNF449, DYNC1I1, CCND2, NDP, PHF19, PSMD7, RASGEF1B, ZBTB16, SYT3, NEK10, MKNK1, ISLR, SIRT4, SCOC, SYNRG, SMURF2, RIC1, WEE1, GAREM1, TLK1, IST1,
CDK5R1, C1orf21, VAPB, DNAJB4, MAP2K1, BTRC, APLN, LINC01565, HMGA2, PDCD11, VWC2L, TFCP2L1, MYBL1, ELL2, WNT7A, LITAF, SCN2A, CDK8, SLC41A2, AK4, FP15737, CLDN12, C2orf42, PURA, SLC2A3,
TMCC1, C1QL3, UNC80, PHACTR2, OMG, PIP4P2, HELZ, G0S2, NFS1, VTI1B, CHEK1, N4BP1, FAM133B, CACUL1, EDA, SELENOI, KDSR, FBXO21, SYNJ1, TEX19, AREL1, HMGA1, FBXW7, SYS1, KIF23,
TNFSF13B, TBPL1, ARL3, LMAN2L, TMEM100, MAMSTR, SNX16, ZNF697, AMER1, GADD45G, BTAF1, ELL, SLC2A14, INSR, PEDS1-UBE2V1, SMAD7, MEOX2, CBX4, LSM11, GPR63, WNT3A, AGO4, YWHAH, CDC27, RPS6KA3,
PLD1, AKT3, CYB561D1, GORASP2, CCNYL1, UBE2V1, CCND1, KCNN4, WBP11, CNOT6L, AQP11, HSPA4L, CFAP45, FGF18, FGF7, MMS19, WDR82, CDC14A, RBMS1, RAB9B, MAFK, GABARAPL1, ACTR2, PPT2, PLPP1,
BCL2L2, RNF24, IKBKB, E2F7, PCDHA11, HTR2A, UBQLNL, MIPOL1, SHOC2, STRADB, FASN, HIGD1A, SLC35G1, TRMT112, PLA2G15, KRTAP4-4, ALAD, PEDS1, DYRK1B, COP1, RECK, PDK4, IHH, SALL4, GNAI3,
SIX6, WNT2B, ENTPD7, DLL1, PTH, KLHL18, DGCR2, MIGA1, CYB561, RNF144B, CDK17, PIP4P1

Score from -0.4 to -0.2 (671):
SYTL2, RP11-73M18.2, AP2A1, ACOX1, ITGA10, IL10RA, YAP1, FHIP2A, SLC23A3, LAMTOR3, ASH1L, ZCCHC3, BEST4, IPO7, SOS2, NSF, BPTF, CGNL1, NPAS3, RORB, EXTL3, NXPH1, AMOTL1, PHF20, EIF2B5,
CEP55, WWC1, DNAAF9, PIEZO1, ACSBG1, MAPK8, PCDHA2, C11orf24, TSPYL2, MOCS1, SWAP70, PAQR3, ENTREP3, SERBP1, ESRP1, BACE1, SLC6A4, ADAMTSL3, KPNA1, MFN2, AMIGO3, FAM110C, AFF4, ZNF362, FAT3,
ABCF1, PPM1A, NHLRC2, ZBTB37, ENAH, MINDY1, ZC3H11A, BFAR, ACACB, SUMO3, ATF6, UNG, RRAGA, MOB3B, CX3CL1, SYT10, CASR, RNF217, KHNYN, GPSM3, COPS7B, FOSL1, SLC10A7, HEPHL1, FNTA,
EXOC3L2, NAPG, GRAMD2B, DDX54, MSL1, FLT3, MAP3K4, CCDC85C, PRDM4, TLCD2, UCP2, ST8SIA3, SCN3A, FAM81A, IRS1, RNF43, USP44, PAX7, GTPBP1, SLC22A17, NRBP1, GPATCH8, POLR3D, PCDHA7, SLC7A1,
PPFIA2, RTL3, PPP2R1A, MTFR1L, CERT1, TUBA1A, NISCH, CAPN6, CD163, SINHCAF, UBFD1, LRIG2, CCDC178, TNRC6B, KIF3B, KANK1, PAFAH1B2, PRKAR2A, SMAD3, CHPT1, BICD1, FRYL, CCDC28A, RAB4B, ARL10,
ANKS1A, PAG1, STK33, ATXN1L, PCDHA6, RAB3D, ITPRIPL1, KLHDC8B, NCS1, JARID2, PCDHA1, PDCD4, PBX3, ZBTB43, PIM1, LHX1, G2E3, CSDE1, WIF1, CHD2, FURIN, GLS2, CHORDC1, AL163636.6, EPHA1,
ASPNAT, SEPTIN11, UBL3, NCKAP1L, TBP, FAT4, DDX3Y, SOBP, PCDHA10, IARS1, PLAGL1, KIF5C, KCNQ5, MICOS10, CNIH3, RAP2C, WNT10B, GRB10, TMED8, MT1H, NBR1, NBEAL1, PLEKHA1, EDAR, CXCL10,
MINDY2, MNT, SLC38A7, TXN2, SEH1L, TMPPE, DNAJC5, SORT1, ARHGDIA, PDE3B, NKD1, CPD, ANKRD34A, IRF2BP1, PPP2R5C, A4GNT, EIF3M, GRM7, ADAMTS3, CALU, USP6NL, PTGFR, AGO1, ESRRG, CTDSP2,
CMPK1, ELMO2, PRSS12, HPSE2, DCUN1D1, THUMPD1, SMIM13, FOXK1, PTPRJ, YTHDC1, PWWP2B, ABTB2, CHD7, AEBP2, ITGA2, MIB1, RGP1, STAG1, FICD, CASK, LPP, VMA21, QKI, SOWAHC, KLF7,
ADGRL2, PAM, RUBCNL, SPTLC1, BORCS6, CRIM1, C11orf68, STX17, ZBTB33, RFWD3, SNAP25, KLHDC10, TGFBR3, EZH1, ATG13, ZC2HC1A, SESN1, NUCKS1, XPO7, MT1G, WDTC1, RAF1, WWP1, TRABD2B, TNFAIP1,
MAP4, RSF1, BOLA3, RAB11FIP2, ETV3, GCNT4, SALL1, SAMD4A, EIF3A, SFXN2, PCDHA13, CRACR2B, MAP3K9, ARL5B, EIF4E, DRC5, VAMP8, TRAF3, DCUN1D4, ATP10B, UBE2W, LARP1B, IGF1R, LRCH3, ABCG4,
SKOR1, CBLC, BMPR1A, SPOCD1, ERG28, JPH1, ADAMTS5, SLC36A1, NSG1, CUL2, CCNQ, GDI2, EMX1, MIDEAS, VAMP7, PTHLH, EED, PDK3, HAPSTR1, ZFHX4, SEMA5B, PCDHA12, MYT1L, ISM2, FSD1,
NECTIN1, GATA4, ERLIN2, CNTNAP1, GNA12, MYADM, SPSB4, USP19, TASP1, TAB3, SYNDIG1, PCDHA5, PCDHA9, NRN1, PCDHA4, CFAP73, IL2RB, GHR, PIP4K2C, BCL2, TMEM121B, BCL7A, HAS2, RASEF, FKBP1C,
HIPK2, EIF4B, PNPLA6, RIPOR2, CINP, CAMKV, PIK3R1, TMEM135, AKAP12, USP42, EGLN2, SSTR3, PLXNC1, TAF15, CCDC88C, AC013269.5, ANLN, NFE2L1, TLL1, EML6, AOC1, TSC22D2, EFNB2, SOCS5, DNAJA2,
KBTBD2, AP2B1, PNRC2, CDC42EP2, KCTD8, HOXA10, SNX11, OCRL, SPRY3, WAPL, ASB7, EBI3, IRAK2, CSRNP1, NAA15, FBXO17, POM121C, FGFR1, CAPRIN1, PSAT1, SUCO, TVP23B, KIAA0319L, LCOR, RELT,
IDH3A, MAP3K3, ZSWIM3, C2orf72, AMMECR1, PPM1H, MPHOSPH9, MARCHF4, NR2C2, CDK6, AGO3, GPN1, CLCN3, C8orf58, EGLN1, TSPAN5, AHNAK2, MIGA2, AIFM1, AVL9, APP, ATXN7L3B, OIP5, LRRN3, CLDN2,
RAPGEF2, FRY, PISD, FAM171A2, SPOCK3, TMEM178B, GJA9, ADGRA2, ZBTB44, PPP6C, SLC15A4, SIPA1L2, FKRP, PIAS2, MT2A, SLC39A10, ZNF367, ZHX1, FKBP1A, SIAH1, WDFY4, ARPP19, LMO7, PRPH2, DPY19L4,
MAP3K21, RASSF5, LURAP1L, ACVR2A, EN2, BTN1A1, ZC3H6, PCDHAC1, DNAJC16, PPP1R11, PELI2, CRK, ARMCX2, HIPK3, RFLNB, NOS1, GCC2, PDIK1L, GATAD2A, PABIR1, EIF5A, PI4K2B, COPS2, AGAP2-AS1, ELMOD1,
CRISPLD2, PDCD1, FAM135A, RORA, SLITRK6, CD164, SCN1A, AMMECR1L, ANKRD13B, FSTL1, LRRK1, AKIRIN1, PHACTR4, LATS2, ARIH1, NRP2, PRKAB2, CLCN4, PCSK5, COL24A1, RELN, CARD10, HPCAL4, DMTF1, PARD6B,
SH3BGRL2, SNRK, POLE4, ARHGAP5, PRRC2C, ATXN7L1, UBE4A, GABPA, POU2F1, RSBN1, NAV1, GAN, CEP85L, PDPR, NOTCH2, CNIH2, FRS2, CACNA2D1, CRTC3, RGMA, SALL3, KATNB1, FZD4, CREBRF, LRP6,
ZDHHC14, TMEM255A, ISOC1, CYGB, YWHAQ, ADAP1, MARCHF5, SRSF10, LURAP1, ZNF423, PDIA6, PTCH1, ESRRA, CBX6, CC2D1B, CTNNBIP1, PCDH17, ATP7A, ADRB2, E2F3, SH2D2A, CDC23, ZBTB10, TRIP11, NOL4L,
FZD6, SENP5, COBLL1, HDGF, PANK1, ENTREP2, PNISR, MTMR3, HSPG2, ABCF3, TMC7, FYRD1, CDV3, BTF3, PRPF38A, ZNF654, KIF1C, GPC6, ZBTB39, VAMP1, YRDC, LAMC1, MN1, SETD1B, CNNM2,
SRSF11, TMEM248, ARPP21, SLC24A3, TTC14, RAB40A, AMIGO1, SLC39A9, LRIG1, SLITRK1, DZIP1, PID1, SVEP1, BZW1, HOXC8, SOCS6, CYP26B1, DCAF7, CHD6, COL12A1, CLASP1, ADAMTS13, USP14, UBN2, B4GALT1,
FERMT2, CAMSAP1, TTL, ZCCHC2, PHLDA3, SCN4B, PUF60, PPIF, ABL2, PDCD6IP, ELOVL6, ZYX, RASSF4, FOSL2, SLC25A37, CENPBD1P, PRR15L, PCDHA8, PSKH1, RREB1, SLC4A4, RBBP6, CSF1, RAB35, ZNF275,
SRP72, PLCD1, SSR1, FBXL20, CACNB1, TCAIM, RGPD6, WNT4, PLPP3, PDAP1, CIAPIN1, CBFA2T3, SHROOM4, SIK1, SLC12A2, RARB, HECTD1, DIXDC1, ZBTB9, STK38, SIDT2, MAP2K3, ITPRIPL2, LIPE, TAF7L,
KPNA5, RAPGEF1, TBC1D19, ANKIB1, CD69, SLC35A4, RANBP3, RAD23B, FBXO33, BAG5, RNF183, INPP5J, TMEM154, GALNT1, HNRNPA1, SMAD5, RTN4, CDC25A, NUP50, KLHL15, CLSPN, SOX5, ADORA2A, EYA1, GRAMD2A,
PMM1, ARHGAP18, TMEM250, SLC25A22, NEBL, MBNL2, EPHA7, LRP1B, RNF111, GOLGA1, DCTN5, RET, UHMK1, VPS37C, ARFGAP2, CHP1, PEX5, TMEM87B, GNAQ, CLOCK, HMBOX1

Score weaker than -0.2, or not scored (557):
A1CF, ABI2, AC005003.1, AC137932.1, AC174470.1, ACSL4, ACTR1A, ADAMTS18, ADCY5, ADGRL1, ADNP2, AGPAT3, AHCYL2, AKAP11, AL391421.1, ALX4, AMOT, ANGEL1, ANKRD33B, ANKRD40, AP3M1, APC, ARHGAP17, ARHGAP20, ARHGAP26,
ARHGAP35, ARHGAP42, ARHGEF39, ARMC5, ARMC8, ARMH3, ARRDC4, ATF7IP2, ATG14, ATP13A3, ATP1B4, ATP2B2, ATP6V1B2, ATXN7L2, AVEN, B3GALT1, B4GALNT3, BACE2, BACH2, BAG4, BAZ2A, BCL11B, BCL9L, BCR, BHLHE41,
BRI3BP, BSDC1, C15orf61, CAB39, CACNA1E, CACNA1I, CADM1, CALM1, CASKIN1, CAST, CBX2, CBX5, CCDC6, CCN4, CCNJL, CD180, CD2AP, CDC25B, CDC6, CDCA2, CDK1, CDK12, CDK4, CDKN2B, CDS2,
CDX2, CERS1, CHD5, CHD9, CHIC1, CHRM3, CHRNE, CLCN5, CLPB, CLUH, CMC1, CNKSR2, CNKSR3, CNN1, COG3, COLGALT2, CRAMP1, CREBL2, CSMD1, CSRNP2, CTDSPL, CTIF, CTNNBL1, CYB5R4, CYLD,
DAB1, DACH1, DCAF10, DCAF5, DCAF8, DCUN1D5, DDR1, DDX19B, DDX3X, DEDD, DENND2C, DENND4A, DEPTOR, DHDDS, DHTKD1, DIAPH1, DIAPH2, DICER1, DKFZP761J1410, DLGAP2, DLL4, DLST, DPH5, DPP8, DRP2,
DSEL, DYNC1LI2, DYRK2, EDNRA, EEF1AKMT3, EIF5A2, ELK4, ELP1, ENTPD5, EPB41L1, EPB41L4B, EPC1, ERC2, ESF1, ESR2, ESRP2, ETNK1, ETV1, EVI5, EXOC5, EYA4, FADS6, FAF1, FAM199X, FANCB,
FASTK, FBXO10, FBXO27, FCHSD2, FGF1, FGF9, FHDC1, FKBP5, FLJ45079, FMNL3, FNDC3B, FNIP2, FOXO1, FOXP2, FUBP1, GABRE, GALNT13, GAS2L3, GBA2, GDPD5, GIGYF1, GIT1, GLCE, GLUD1, GMPPB,
GNA13, GOLT1B, GPN2, GPR153, GPR174, GPRIN3, GRIN1, GSE1, GSK3B, HCFC2, HCN1, HECTD4, HMGCR, HMGXB4, HNRNPA2B1, HOXA3, HOXC11, HS3ST3B1, IGF1, IGF2R, IL17RE, IL1RAPL1, ING2, IP6K1, IPO9,
IRF2BPL, JADE2, JMJD1C, JOSD1, KATNAL1, KATNBL1, KCNAB1, KCNC2, KCNC4, KCNE4, KCNK10, KCNK15, KCNK7, KCTD1, KDR, KIAA0513, KIAA0586, KIAA1549, KLC2, KLHL26, KMT2A, KMT2C, KMT2D, KPNA3, KPNA4,
KRAS, KREMEN2, KSR1, LDLRAD4, LHFPL4, LHPP, LHX4, LIMS1, LIN28A, LIN28B, LIN7A, LIX1L, LMAN2, LMTK1, LONRF3, LRP2, LRRC15, LRRC58, LRRFIP2, LTB, LTBP4, M6PR, MACC1, MALSU1, MAP1A,
MAP2K6, MAPK1IP1L, MARCHF9, MBD1, MBTPS2, MCF2L, MDN1, MED1, MED20, MFRP, MGAT4A, MIF4GD, MINK1, MKX, MLLT6, MMAB, MMP24, MON1B, MOSMO, MRAS, MSH5, MT1A, MTMR4, MYEF2, MYLK4,
MYO1C, MYO5A, NAA25, NAPEPLD, NCBP3, NCKAP1, NCOR2, NDOR1, NEK9, NF1, NFAM1, NFASC, NFATC2, NFATC3, NFIC, NFRKB, NHERF2, NLGN1, NLRP1, NMNAT2, NPEPPS, NPR3, NPY4R, NRARP, NUAK1,
NUDT5, NUFIP2, NUP210, NUP37, NXPE3, NYNRIN, OGT, ONECUT2, OS9, OTOGL, OTUD4, OTX1, OXA1L, P2RY2, PABIR2, PABPC1L, PAK2, PAK5, PAPPA2, PAX2, PCDH1, PCGF5, PCM1, PDHB, PDLIM5,
PDZD8, PELP1, PGM2L1, PHC3, PHF21A, PHIP, PHKA1, PHKG2, PHLPP2, PI4K2A, PI4KB, PIAS1, PIK3C2A, PIM3, PITPNA, PITPNM3, PKDCC, PKIA, PLEKHH1, PLXNA1, PLXNA2, PLXNA4, PLXNB1, PODXL, POP4,
POU3F2, PPAN-P2RY11, PPFIA3, PPIG, PPIL4, PPIP5K2, PPM1K, PPM1L, PPP1R3F, PPP2R1B, PPP6R3, PRELP, PRKCD, PRKG1, PRR11, PSMA5, PSME3, PTGR3, PTPRD, PTPRM, PURB, RAB10, RAB11FIP1, RAB11FIP5, RAB37,
RABAC1, RAD51L3-RFFL, RBM12, RBM23, RBM24, RBPJ, RCOR3, RETREG2, RETREG3, RFFL, RGPD4, RGPD8, RHOBTB2, RIC8A, RICTOR, RIMKLB, RIMS3, RLIM, RMND5B, RNF14, RNF152, RNF213, ROCK1, ROCK2, ROR1,
RP11-192H23.4, RPP14, RPRD2, RPS6KA6, RS1, RSPO2, RUBCN, RUNX1, SBNO1, SCAI, SCUBE3, SDHAF4, SEC24A, SEC31B, SEL1L3, SEMA3A, SEMA3D, SESN2, SESTD1, SETD6, SGIP1, SGMS2, SGSM2, SHROOM3, SIT1,
SIX5, SKI, SKIL, SLC20A2, SLC2A13, SLC43A1, SLC4A7, SLC4A8, SLC5A3, SLC6A11, SMS, SMURF1, SMYD5, SNIP1, SNX1, SNX33, SOX6, SPATC1, SPEN, SPRING1, SPRTN, SPRY4, SPTBN2, SRCAP, SREK1,
SRGAP1, SRPK1, STARD9, STK32A, STOX2, STRBP, STRN, STXBP1, STXBP3, STXBP5, STYX, SUPT16H, SUSD1, SUZ12, SYDE1, SYPL1, TADA2B, TAOK1, TBC1D20, TBC1D9, TBL1XR1, TBX18, TCF3, TEAD1, TENT2,
TERT, TET3, TIMELESS, TIPIN, TLE4, TM7SF3, TMEM170B, TMEM259, TMEM38A, TMEM87A, TNIK, TNMD, TNPO1, TOMM20, TP53INP1, TPT1, TRAK1, TRAM1, TRIM29, TRIM45, TRIM66, TRIM72, TRIP10, TRPM3, TSC1,
TSC22D3, TSPAN9, TUBA4A, TXLNG, TXNDC17, TXNIP, TYRO3, U2SURP, UBAP1, UBE2B, UBE2J1, UBE2K, UBE2QL1, UBR3, UBR4, UBXN10, UNC13A, UNC5B, UQCC1, USP12, USP15, USP31, VAT1, VAV2, VEZT,
VPS13B, VTA1, VTI1A, VWA7, WASL, WDFY2, WDR37, WDR47, WNK3, XKR4, XPO4, XPR1, YIPF6, YOD1, ZBTB20, ZC3H12B, ZER1, ZFHX3, ZFYVE27, ZHX3, ZKSCAN1, ZNF397, ZNF436, ZNF469, ZNF518B,
ZNF532, ZNF629, ZNF652, ZNF704, ZNF831, ZNRF2, ZNRF3
